Gene list: HS746T
Species: Homo sapiens
Database: Harmonizome dataset CCLE Cell Line Gene Mutation Profiles
Description: disease: gastric carcinoma (stomach primary (Cell Line Ontology, CLO_0004094)
Set type: cell line
Association: gene-cell line associations by mutation of gene in cell line
Measurement: gene mutation by hybrid capture sequencing

Genes (107):
CHN1, CTSS, TRPS1, TP63, SMURF1, EDN1, AAK1, STK25, CHD9, AKAP12, EPHA5, PDGFRA, FANCG, CLTCL1, CREBBP, NCOA2, STK33, RPS6KA5, STK31, APC, MAP3K1, NEK3, BRCA1, MAP2K1, FRK,
MAML2, ACACA, CHD1, FGFR3, CLPTM1L, KALRN, CXCL12, CACNA1F, IKBKB, ADCK1, MSH3, RPTOR, ITPR2, DYRK1A, EPHA6, TSC1, ALPK3, SCARA5, NAV3, PRKDC, PAX3, ACKR3, NPR1, RECQL4, ADAM28,
DAXX, ZBTB16, NPAP1, TLE1, CAMKK2, HIF1A, FN1, MAML3, RBPJ, MAST4, NFIA, CDK11B, PDCD11, MET, NCAM1, ZNF521, SMAD4, SMC2, EIF4E, BCR, TP53, MAP2K6, MYO18B, GUCY2C, ETV1,
FHIT, MAPKAPK3, SLC6A8, NR1H2, HMMR, TTN, ILK, RPS6KL1, ADAM17, CSF1R, NCOA3, PTPRT, NACA, TTBK1, RPS6KB1, MAP3K14, COQ8A, DPYD, CEP43, NR3C1, MTUS2, VEGFC, IL21R, HERC2, NEK11,
PMS1, MEF2A, FLI1, KDR, NSD1, CREB3L2, FAAP20
